Organism: Homo sapiens
Source: miEAA, GO Annotations indirect mature

microRNAs (74):
- hsa-miR-206
- hsa-miR-4270
- hsa-miR-4691-5p
- hsa-miR-335-5p
- hsa-miR-6754-5p
- hsa-miR-744-5p
- hsa-miR-4488
- hsa-miR-8068
- hsa-miR-146b-5p
- hsa-miR-495-3p
- hsa-miR-4697-5p
- hsa-miR-4793-5p
- hsa-miR-1323
- hsa-let-7b-5p
- hsa-miR-5196-3p
- hsa-miR-486-3p
- hsa-miR-6792-3p
- hsa-miR-766-5p
- hsa-miR-329-3p
- hsa-miR-145-5p
- hsa-miR-4688
- hsa-miR-199b-5p
- hsa-miR-506-3p
- hsa-miR-1321
- hsa-miR-570-3p
- hsa-miR-6805-3p
- hsa-miR-100-3p
- hsa-miR-136-5p
- hsa-miR-4739
- hsa-miR-138-5p
- hsa-miR-7106-5p
- hsa-miR-140-5p
- hsa-miR-6884-3p
- hsa-miR-6743-5p
- hsa-miR-519e-5p
- hsa-miR-515-5p
- hsa-miR-615-3p
- hsa-miR-7114-3p
- hsa-miR-6805-5p
- hsa-miR-8485
- hsa-miR-524-5p
- hsa-miR-5691
- hsa-miR-101-3p
- hsa-miR-1180-5p
- hsa-miR-199a-5p
- hsa-miR-1207-5p
- hsa-miR-3148
- hsa-miR-105-5p
- hsa-miR-3194-3p
- hsa-miR-4441
- hsa-miR-1237-5p
- hsa-miR-3184-5p
- hsa-miR-6729-5p
- hsa-miR-6775-5p
- hsa-miR-4649-5p
- hsa-miR-1252-5p
- hsa-miR-4756-5p
- hsa-miR-124-3p
- hsa-miR-4763-3p
- hsa-miR-6721-5p
- hsa-miR-1-3p
- hsa-miR-1247-5p
- hsa-miR-592
- hsa-miR-423-5p
- hsa-miR-3910
- hsa-miR-362-3p
- hsa-miR-5090
- hsa-miR-338-5p
- hsa-miR-2277-5p
- hsa-miR-101-5p
- hsa-miR-548o-3p
- hsa-miR-345-5p
- hsa-miR-3200-5p
- hsa-miR-3714

microRNA set: metanephric nephron tubule formation (GO:0072289)
